hsa-miR-3149
Homo sapiens, DIANA-TarBase v9

Targets supported by HITS-CLIP (1034):
ABAT, ABCC5, ABI2, ABLIM3, AC132217.2, ACACA, ACSS2, ACTN1, ACTN4, ACTR3, ADAM22, ADAM23, ADAMTS1, ADAMTS19, ADCK1, ADCY1, ADGRB3, ADNP, AFF2, AFF4, AFG2A, AFTPH, AGO2, AHCYL1, AHI1,
AJAP1, AKAP1, AKAP6, ALCAM, ALDH1B1, ALDH2, ALDOC, ALG9, AMER2, AMMECR1L, ANGEL2, ANK1, ANK2, ANK3, ANKRD12, ANKRD17, ANKRD46, ANKRD50, ANKS1B, ANO3, ANXA6, AP3B1, APBB2, APH1B, API5,
AQR, ARB2A, ARF3, ARHGAP11A-SCG5, ARHGAP21, ARHGAP32, ARHGEF11, ARHGEF12, ARHGEF25, ARHGEF3, ARIH1, ARL1, ARL5A, ARNT2, ASAP1, ASH1L, ASXL3, ATAD2B, ATF1, ATF2, ATF7IP, ATG4A, ATG9A, ATL1, ATP1A2,
ATP5PB, ATP6V1C1, ATP8A1, ATP8A2, ATP9A, ATRNL1, ATXN2, ATXN3, AUTS2, B4GALT6, BAG4, BBS2, BBS5, BCAS1, BCL6, BCL9L, BDP1, BEND6, BICD1, BICRAL, BIRC6, BIVM, BLTP2, BLTP3A, BLTP3B,
BMPR2, BOD1L1, BPNT2, BRAF, BRCC3, BRD8, BRINP2, BTBD3, BTG1, BTG3, BTRC, BZW1, C1QC, CA10, CACNA1C, CACNB4, CADM2, CALCOCO1, CAMTA1, CAMTA2, CAND1, CANX, CAP1, CAP2, CBLB,
CCDC117, CCDC18, CCDC6, CCDC82, CCDC88A, CCNB1IP1, CCND2, CCNE2, CCNY, CCT2, CCT5, CCT8, CDC16, CDC27, CDC42SE2, CDH18, CDIP1, CDK14, CDK19, CDK7, CDKL5, CDKN2AIP, CDR2, CELF2, CEP135,
CEP63, CEP85L, CETN3, CFLAR, CHD7, CHD9, CHL1, CHMP3, CHMP4B, CHST3, CLASP1, CLCN3, CLIC1, CLIC4, CLINT1, CLIP4, CLVS2, CMIP, CNKSR2, CNN3, CNNM1, CNOT4, CNOT6L, CNTN4, CNTNAP2,
CNTNAP4, COA7, COG5, COL11A1, COPA, COPB1, COPS3, COPS8, COQ7, CORO1C, CP, CPEB1, CPEB4, CPNE3, CPSF3, CPT2, CRACD, CREB1, CREBRF, CREG2, CRIM1, CRISPLD1, CRTC1, CSDE1, CSE1L,
CSMD1, CSNK1A1, CSNK1G3, CTDSPL2, CTNNA3, CTR9, CUL4B, CUL5, CWC22, CXADR, CYBRD1, CYFIP2, DAAM1, DCAF13, DCC, DCP2, DCTN5, DCUN1D4, DDB1, DDX3Y, DEK, DENND4C, DGCR2, DGKB, DGKI,
DIP2B, DIRAS2, DLD, DLG2, DMD, DMXL2, DNAJA1, DNAJC13, DNAJC21, DNAJC24, DNAJC6, DNM3, DOCK1, DOCK10, DOP1A, DORIP1, DPY19L3, DPYSL2, DPYSL3, DSTN, DUSP1, DUSP19, DYM, DYNC1I2, DYNC1LI2,
DYNC2H1, DYNLL1, ECHDC1, EDIL3, EDRF1, EEF2K, EEFSEC, EEIG2, EFEMP1, EFNB2, EGLN1, EGR3, EIF1, EIF4G1, ELAPOR2, ELF2, ELK4, ELL2, ELOVL4, ELOVL5, ENPP2, ENPP5, ENSG00000251569, ENSG00000257921, ENSG00000258529,
ENSG00000258790, ENSG00000264058, ENSG00000264187, ENSG00000267022, ENSG00000272822, ENSG00000283228, ENSG00000283782, ENSG00000287694, ENSG00000287856, ENSG00000287908, ENSG00000288637, ENSG00000288725, ENSG00000289517, ENSG00000289720, ENSG00000291313, EPHA4, EPM2AIP1, EPRS1, ERBB4, ERBIN, ERMP1, ESRRA, ESYT2, ETNPPL, ETV1,
ETV5, EVI5, EXOC5, EXOC6, EXOC6B, F3, FAM135A, FAM168A, FAM171B, FAM78B, FAT1, FBXL17, FBXO11, FBXO33, FBXO38, FCHO2, FEM1C, FER, FGF13, FHIP2A, FLCN, FLNB, FLRT2, FLT1, FMNL2,
FNDC3A, FOSL2, FOXJ3, FOXN3, FOXO1, FOXO3, FREM3, FRYL, FSD1L, FSTL4, FSTL5, FUBP1, GAB1, GABRA1, GABRA3, GABRB2, GALNT1, GARS1, GAS7, GASK1B, GATA2, GATC, GCC2, GDA, GFPT1,
GGA2, GJA1, GLRA2, GLS, GLUD1, GNAQ, GNB1, GNL1, GNPAT, GOLIM4, GPATCH8, GPBP1, GPM6B, GPR158, GPRASP2, GPRC5B, GRB2, GRHL1, GRIA3, GRIK3, GRIN1, GRIN2B, GRM8, GTF2A1, GTF3C6,
GUCY1A2, H2BC21, HACD3, HCFC2, HCN1, HDGFL3, HDIP1, HEATR1, HECTD1, HECTD2, HECW2, HERC1, HERC2, HERC3, HERC4, HGF, HHIP, HIF1A, HIGD1A, HIPK3, HIVEP2, HLCS, HMGB2, HNRNPF, HOMER1,
HOOK1, HOOK3, HPGDS, HSPA12A, HSPA4L, HSPH1, HTR2A, HTR5A, ICE2, ICMT, IGFBP7, IGSF9B, IL1RAPL1, ILF3, INPP4A, INTU, IP6K3, IPO9, IREB2, IRS1, ITCH, ITM2A, IVNS1ABP, JAG1, JAM3,
KANK1, KAT2B, KCNAB3, KCND3, KCNH7, KCNJ3, KCNK10, KCNMA1, KCNQ2, KCNQ3, KCNT2, KDR, KIAA1217, KIAA1549L, KIF1A, KIF1B, KIF21A, KIF2A, KIF3C, KIF5B, KLC2, KLF10, KLF7, KLHDC1, KLHDC10,
KLHL29, KLHL5, KMT2C, KPNA5, KRIT1, LAMC1, LAMP2, LARP4, LARP4B, LARP7, LETMD1, LGALS8, LIN54, LIN7C, LMBRD2, LMO2, LMO4, LMO7, LONRF2, LPAR1, LRP1B, LRPPRC, LRRC41, LRRC4C, LRRC58,
LRRC7, LRRC8B, LRRTM2, LSM14B, LSM3, LTN1, MACO1, MACROD2, MADD, MAGI1, MANF, MAOB, MAP3K8, MAP9, MAPK9, MARCHF3, MARCHF6, MARCHF7, MAST1, MATN3, MATR3, MBLAC2, MCTP1, MDFIC, ME2,
MED1, MED12L, MED13, MED13L, MEF2C, MEGF10, MEGF9, MET, METTL4, MFAP3L, MGAT5, MIA3, MIDEAS, MIER1, MIGA1, MILR1, MIPOL1, MITD1, MKKS, MKX, MMP16, MON2, MORC3, MPRIP, MRAS,
MRPL15, MRPL44, MRPL47, MS4A7, MSL2, MSMO1, MT-ND2, MT-ND4, MTCH1, MTRES1, MXD1, MYD88, MYO19, MYO1E, MYO5A, MYO9A, MYORG, MYT1L, N4BP2L2, NAA15, NADSYN1, NAV1, NCALD, NCAM1, NCAM2,
NCBP1, NCEH1, NCKAP1, NCOR1, NDUFB3, NDUFV2, NECAB1, NEGR1, NEK4, NELL1, NF1, NFAT5, NFE2L1, NFIA, NIF3L1, NLGN1, NOVA1, NPC1, NR1D2, NR3C1, NRAS, NRXN1, NRXN3, NSD3, NSUN4,
NTRK3, NUCKS1, NUDT16, NUDT21, NUFIP2, NUP214, NUP35, NUP54, OAT, OGA, OLA1, OLFM1, OPHN1, OPTN, OSBP, OST4, OSTM1, OTUD7B, OXCT1, OXR1, P4HA1, PALS2, PAN3, PAPOLA, PAPSS2,
PARP8, PARVA, PBRM1, PCDH11X, PCDH19, PCDH7, PCF11, PCGF5, PCID2, PCLO, PCMT1, PCMTD2, PCNX4, PCYOX1, PCYT1B, PDCD6IP, PDE8B, PDHB, PDS5A, PDS5B, PDZD2, PEAK1, PEG3, PELI1, PFDN4,
PGAP1, PGBD5, PGD, PGRMC1, PHACTR3, PHC3, PHLDB2, PI4KB, PIAS1, PIGP, PIH1D1, PIK3R1, PIP4K2B, PITPNA, PLAA, PLCB1, PLD5, PLEKHA3, PLEKHB2, PLPP2, PLPPR4, PLRG1, PLXNC1, PNPT1, PNRC1,
POLDIP3, POLR2F, POLR2K, POP7, PPFIA2, PPFIBP1, PPIP5K2, PPM1A, PPP1CB, PPP1R12A, PPP2CB, PPP2R2B, PPP2R2D, PPP2R5C, PPP3CA, PPP4R2, PPP4R3A, PQBP1, PRIM1, PRKAB1, PRKACB, PRKAG2, PRKAR2B, PROX1, PRPF39,
PRPF8, PSMA6, PSMC2, PSMG2, PTBP2, PTBP3, PTCHD1, PTEN, PTK2, PTPRB, PTPRT, PTPRZ1, PURA, QKI, QRICH1, RAB30, RAB39B, RAB3C, RAB3GAP1, RAB4A, RAB5C, RAB7A, RABGAP1L, RAC1, RAD50,
RAF1, RALGPS2, RALYL, RANBP2, RANBP9, RAP2A, RAPGEF4, RAPGEF5, RASA1, RASAL2, RASGRP1, RB1CC1, RBBP4, RBBP6, RBM12B, RBM18, RBM24, RBM25, RBM3, RBPJ, REEP3, REL, REV3L, RFTN1, RGS4,
RHOBTB3, RIC1, RIC8A, RICTOR, RIMS2, RNF103-CHMP3, RNF13, RNF130, RNF148, RNF180, RNF214, RO60, ROCK2, RORA, RORB, RPAIN, RPE, RPGRIP1L, RPH3A, RPRD2, RPS23, RPS6KA5, RRM2B, RSBN1, RSF1,
RSRC1, RSU1, RUFY2, RYR2, SAMD10, SAMD8, SATB1, SCAF1, SCAF4, SCAPER, SCG5, SCN2A, SCRN1, SEC11C, SEC16A, SEC23A, SEC24A, SEC62, SEC63, SECISBP2, SELENOT, SEMA3C, SEMA5A, SEPSECS, SEPTIN4,
SF3B1, SF3B6, SGK1, SHANK2, SHOC2, SHPRH, SIAE, SIKE1, SIPA1L1, SKI, SKIL, SKP1, SLC11A2, SLC12A2, SLC16A7, SLC17A6, SLC23A2, SLC25A46, SLC26A2, SLC2A3, SLC30A1, SLC35F5, SLC35G2, SLC48A1, SLC4A10,
SLC6A1, SLCO1A2, SLF2, SLIT3, SMAD2, SMARCA1, SMARCA2, SMARCB1, SMARCC2, SMARCE1, SMC4, SMC6, SMCHD1, SMG1, SMOC2, SNRNP200, SOBP, SORCS1, SORCS3, SORT1, SOS1, SPAG9, SPARC, SPECC1, SPOCK3,
SPRED1, SPRED2, SPTLC2, SRP54, SRSF12, SRSF4, SSH1, SSTR2, ST13, ST18, STAG1, STAM2, STARD7, STC1, STK4, STXBP5L, STXBP6, SUB1, SUGT1, SUN1, SUSD6, SYNDIG1, SYNE1, SYNJ1, SYS1,
SYT14, TACC1, TAF15, TAOK1, TARBP1, TASOR, TBC1D22B, TBC1D30, TBC1D4, TBCD, TBCEL, TBL1XR1, TCEAL1, TCEAL7, TCF12, TDRD7, TEAD1, TENT4B, TFIP11, TGFBR1, TGFBRAP1, THBS2, THRAP3, THUMPD1, THUMPD2,
THUMPD3, TIA1, TIPRL, TJP1, TM2D1, TM7SF3, TM9SF2, TMBIM1, TMED10, TMED2, TMED7, TMED7-TICAM2, TMEFF2, TMEM106B, TMEM167A, TMEM170B, TMEM181, TMEM205, TMEM33, TMLHE, TMOD1, TMPO, TMTC1, TNPO1, TNPO2,
TNPO3, TNR, TNRC6C, TOB1, TOMM20, TOPBP1, TPP2, TRAF3IP2, TRAK2, TRAPPC10, TRHDE, TRIM2, TRIM33, TRIM44, TRIP12, TRPC4AP, TRPM7, TRPV3, TSFM, TSG101, TSNAX, TTBK2, TTC27, TTC7B, TUBGCP5,
TWSG1, UBA6, UBE2E1, UBE2K, UBE2V2, UBE4A, UBN2, UBP1, UBQLN2, UBR1, UBR2, UBR3, UBR5, UFSP2, UGDH, UGGT1, ULK2, UNC13B, UPF1, USP1, USP15, USP2, USP31, USP32, USP34,
USP46, USP9X, UTRN, VCAN, VCPIP1, VEGFC, VIRMA, VLDLR, VMA21, VPS13A, VPS13B, VPS13C, VPS13D, VTA1, WAC, WAPL, WASF1, WASHC4, WASHC5, WASL, WDPCP, WDR17, WDR26, WDR47, WIPF1,
WNK1, WWP1, XIAP, XPR1, XRCC6, YAF2, YAP1, YME1L1, YTHDC2, YTHDF3, YWHAH, ZBED3, ZBTB18, ZBTB20, ZBTB4, ZBTB41, ZBTB44, ZC3H12C, ZC3H13, ZC3H6, ZC3H7A, ZCCHC3, ZDHHC20, ZDHHC21, ZFC3H1,
ZFP3, ZFY, ZHX3, ZMYM2, ZMYND11, ZNF121, ZNF140, ZNF141, ZNF148, ZNF184, ZNF213, ZNF226, ZNF267, ZNF283, ZNF284, ZNF287, ZNF407, ZNF426, ZNF441, ZNF45, ZNF451, ZNF506, ZNF510, ZNF557, ZNF616,
ZNF624, ZNF652, ZNF665, ZNF670, ZNF711, ZNF84, ZNF888, ZRANB1, ZZZ3
